Organism: Homo sapiens
Source: Probes & Drugs

Targets (8):
- BTK (Bruton tyrosine kinase): biochemical pActivity 6.46
- EGFR (epidermal growth factor receptor): inhibitor; covalent; biochemical pActivity 8.98; cellular pActivity 8.98; drug target
- ERBB2 (erb-b2 receptor tyrosine kinase 2): covalent; biochemical pActivity 7.72; cellular pActivity 7.72
- MAP3K1 (mitogen-activated protein kinase kinase kinase 1): biochemical pActivity 5.1
- SLK (STE20 like kinase): biochemical pActivity 4.87
- STK10 (serine/threonine kinase 10): biochemical pActivity 4.54
- TEC (tec protein tyrosine kinase): biochemical pActivity 6.38
- YES1 (YES proto-oncogene 1, Src family tyrosine kinase): biochemical pActivity 5.2

Compound: AV-412 free base
